Organism: Homo sapiens
Source: GenCC gene-disease validity submissions

Genes (1):
- RBSN (rabenosyn, RAB effector): strong (autosomal recessive, PanelApp Australia) PMID:25233840 PMID:29784638

Disease: Kariminejad neurodevelopmental syndrome
Identifier: MONDO:0975795
